light response variant
Caenorhabditis elegans, WormBase phenotype annotations

Variations in the state or activity of an organism (in terms of movement, secretion, enzyme production, gene expression, etc.) as a result of a light stimulus (electromagnetic radiation of wavelengths classified as infrared, visible or ultraviolet light) compared to control.

Identifier: WBPhenotype:0001897
Parent terms: is a organism behavior variant
Child terms with annotated genes: organism UV response variant (86); phototaxis defective (2); pharyngeal pumping rate in response to light variant (3)

Genes whose perturbation gives this phenotype (7):
- acy-1 (adenylate cyclase): (allele) WBPaper00032087
- egl-30 (Guanine nucleotide-binding protein subunit alpha): (allele) WBPaper00032087
- lite-1 (High-energy light unresponsive protein 1): (allele) WBPaper00032087
- nlp-22 (Neuropeptide-Like Protein): (allele) WBPaper00044546
- T01B6.1 (uncharacterized protein): (allele) WBPaper00044546
- unc-13 (Phorbol ester/diacylglycerol-binding protein unc-13;Protein kinase C): (allele) WBPaper00032087
- unc-31 (Calcium-dependent secretion activator): (allele) WBPaper00032087

Further genes annotated to more specific terms (90):
- amx-1 (Lysine-specific histone demethylase 1B homolog)
- anr-7 (ncRNA)
- ash-2 (B30.2/SPRY domain-containing protein;Set1/Ash2 histone methyltransferase complex subunit ash-2)
- atl-1 (Serine/threonine-protein kinase ATR;non-specific serine/threonine protein kinase)
- atm-1 (Serine/threonine-protein kinase ATM)
- ced-13 (uncharacterized protein)
- cep-1 (Transcription factor cep-1)
- chk-1 (Serine/threonine-protein kinase chk-1)
- chk-2 (Serine/threonine-protein kinase chk-2)
- clk-2 (Telomere length regulation protein clk-2)
- csa-1 (WD_REPEATS_REGION domain-containing protein)
- csb-1 (DNA repair and recombination protein RAD54-like)
- daf-16 (Forkhead box protein O)
- daf-2 (Insulin-like receptor subunit beta;Protein kinase domain-containing protein;receptor protein-tyrosine kinase)
- dvc-1 (DNA-dependent metalloprotease dvc-1)
- eak-7 (MTOR-associated protein MEAK7)
- egl-1 (Programmed cell death activator egl-1)
- elof-1 (Transcription elongation factor 1 homolog)
- ercc-1 (ERCC1-like central domain-containing protein)
- F35E12.2 (CUB-like domain-containing protein;CUB_2 domain-containing protein)
- F41H10.5 (TLC domain-containing protein)
- fcd-2 (FANCD2)
- fis-1 (FIS1-related protein fis-1)
- gcn-2 (Eukaryotic translation initiation factor 2-alpha kinase gcn-2)
- glp-1 (glp-1/Notch intracellular domain)
- gtf-2H5 (General transcription and DNA repair factor IIH subunit TFB5)
- hda-2 (Putative histone deacetylase 2)
- hda-3 (Histone deacetylase)
- hda-6 (Histone deacetylase 6;UBP-type domain-containing protein;histone deacetylase)
- him-1 (Structural maintenance of chromosomes protein 1)
- hsb-1 (Heat shock factor-binding protein 1)
- hus-1 (Checkpoint protein)
- ifg-1 (MIF4G domain-containing protein)
- isw-1 (Chromatin-remodeling complex ATPase chain isw-1)
- lea-1 (Plant Late Embryo Abundant (LEA) related)
- lem-3 (Ankyrin repeat and LEM domain-containing protein 1 homolog)
- metl-5 (rRNA N(6)-adenosine-methyltransferase metl-5)
- mks-6 (C2 domain-containing protein)
- mrt-2 (Cell cycle checkpoint protein RAD1 homolog mrt-2)
- nft-1 (Nitrilase homolog)
- oga-1 (protein O-GlcNAcase)
- ogt-1 (UDP-N-acetylglucosamine--peptide N-acetylglucosaminyltransferase;protein O-GlcNAc transferase)
- oxy-4 (putative cytosolic Fe-S cluster assembly factor oxy-4)
- pbrm-1 (Bromo domain-containing protein;HMG box domain-containing protein)
- pcn-1 (Proliferating cell nuclear antigen)
- phg-1 (Growth arrest-specific protein 1 homolog)
- polh-1 (DNA polymerase eta)
- polq-1 (DNA polymerase theta)
- rad-23 (UV excision repair protein RAD23)
- rad-4
- rad-51 (DNA repair protein RAD51 homolog)
- rad-54.L (DNA repair and recombination protein RAD54-like)
- rad-7
- rad-8 (Reticulon-4-interacting protein 1, mitochondrial)
- rad-9
- rbbp-5 (Retinoblastoma-binding protein homolog 5)
- rev-1 (DNA repair protein REV1)
- rev-3 (DNA polymerase)
- rft-1 (Riboflavin transporter rft-1)
- rft-2 (Riboflavin transporter;Riboflavin transporter rft-2)
- rle-1 (Regulation of longevity by E3 ubiquitin-protein ligase)
- rpoa-2 (DNA-directed RNA polymerase I subunit RPA2 homolog)
- rsks-1 (Ribosomal protein S6 kinase beta)
- scl-1 (SCP domain-containing protein)
- smk-1 (Serine/threonine-protein phosphatase 4 regulatory subunit 3-like central domain-containing protein)
- snfc-5 (SWI/SNF Subunit INI1 DNA binding domain-containing protein)
- spe-26 (Spermatocyte protein spe-26)
- spo-11 (DNA topoisomerase (ATP-hydrolyzing);Meiotic recombination protein spo-11)
- spr-5 (Lysine-specific histone demethylase 1)
- swsn-1 (SANT domain-containing protein;SWI/SNF complex subunit SMARCC2;SWIRM-assoc_1 domain-containing protein)
- swsn-4 (SWI/SNF chromatin remodeling complex core catalytic subunit swsn-4)
- swsn-7 (ARID domain-containing protein;SWI/SNF chromatin remodeling complex subunit swsn-7)
- tax-2 (Cyclic nucleotide-binding domain-containing protein)
- tiar-1 (Cytotoxic granule-associated RNA binding protein tiar-1;RRM domain-containing protein)
- top-3A (DNA topoisomerase 3)
- tre-1 (Trehalase)
- umps-1 (Orotidine 5'-phosphate decarboxylase)
- uvs-1 (UV-stimulated scaffold protein A homolog)
- vhl-1 (von Hippel-Lindau tumor suppressor homolog)
- wdr-5.1 (WD repeat-containing protein wdr-5.1)
- xpa-1 (XPA C-terminal domain-containing protein)
- xpb-1 (General transcription and DNA repair factor IIH helicase/translocase subunit XPB)
- xpc-1 (XPC (Xeroderma Pigmentosum group C) DNA repair gene homolog)
- xpd-1 (General transcription and DNA repair factor IIH helicase subunit XPD)
- xpf-1 (DNA repair endonuclease XPF)
- xpg-1 (XPG (Xeroderma Pigmentosum group G) DNA repair gene homolog)
- Y47D7A.13 (Prion-like-(Q/N-rich)-domain-bearing protein)
- Y60C6A.2 (Venom protein)
- Y76B12C.6 (TPR_REGION domain-containing protein)
- ZK355.8 (Lipoprotein)
